1700020I14Rik
Mus musculus, miEAA, NPInter mature

microRNAs (4):
- mmu-miR-499-5p
- mmu-miR-330-3p
- mmu-miR-345-3p
- mmu-miR-21a-3p
